# Exercise-induced Circadian Regulation WP562

Organism: Danio rerio
Source: FishEnrichr library WikiPathways 2018
Set type: genes taking part in a curated pathway

Genes (45):
- ppp1r3cb (protein phosphatase 1, regulatory subunit 3Cb)
- per2 (period circadian clock 2)
- h2bc1 (H2B clustered histone 1)
- nckap1 (NCK-associated protein 1)
- cast (calpastatin)
- gstm.1 (glutathione S-transferase mu, tandem duplicate 1)
- puraa (purine-rich element binding protein Aa)
- pigf (phosphatidylinositol glycan anchor biosynthesis, class F)
- cbx3a (chromobox 3a)
- sumo3b (small ubiquitin like modifier 3b)
- herpud1 (homocysteine inducible ER protein with ubiquitin like domain 1)
- btg1 (BTG anti-proliferation factor 1)
- sf3a3 (splicing factor 3a, subunit 3)
- eif4g2b (eukaryotic translation initiation factor 4, gamma 2b)
- ncoa4 (nuclear receptor coactivator 4)
- tab2 (TGF-beta activated kinase 1 (MAP3K7) binding protein 2)
- dazap2 (DAZ associated protein 2)
- ppp2cb (protein phosphatase 2, catalytic subunit, beta isozyme)
- tubb4bb (tubulin, beta 4B class IVbb)
- myf6 (myogenic factor 6)
- qki2 (QKI, KH domain containing, RNA binding 2)
- idi1 (isopentenyl-diphosphate delta isomerase 1)
- psma4 (proteasome 20S subunit alpha 4)
- mhc2d8.37a2 (major histocompatibility complex class II d8.37a2)
- zfr (zinc finger RNA binding protein)
- clocka (clock circadian regulator a)
- ugp2b (UDP-glucose pyrophosphorylase 2b)
- hspa8 (heat shock protein 8)
- per1b (period circadian clock 1b)
- gfra1b (gdnf family receptor alpha 1b)
- cry2 (cryptochrome circadian regulator 2)
- nr1d2b (nuclear receptor subfamily 1, group D, member 2b)
- cry1b (cryptochrome circadian regulator 1b)
- cry1a (cryptochrome circadian regulator 1a)
- cebpb (CCAAT enhancer binding protein beta)
- bmal1a (basic helix-loop-helix ARNT like 1a)
- sumo1 (small ubiquitin like modifier 1)
- g0s2 (G0/G1 switch 2)
- gstp1.2 (glutathione S-transferase pi 1.2)
- klf9 (KLF transcription factor 9)
- dnaja1 (DnaJ heat shock protein family (Hsp40) member A1)
- tob1a (transducer of ERBB2, 1a)
- azin1b (antizyme inhibitor 1b)
- vapal (VAMP (vesicle-associated membrane protein)-associated protein A, like)
- cldn5a (claudin 5a)
